Relations of Homo sapiens ADK in MSigDB transcription factor motif sets, through Pathway Commons

ADK has its expression controlled by CEBPD; HIF1A; MIF; MYC; MYOD1; NR3C1; RFX1; SP1; TCF3; YY1.